Organism: Homo sapiens
Source: Harmonizome dataset TargetScan Predicted Nonconserved microRNA Targets
Set type: microRNA
Association: target gene-microRNA associations predicted using nonconserved miRNA seed sequences
Measurement: association by computational motif search

Genes (400):
GDAP1, LMO3, NUDT2, ZNF790, CHN2, UBA7, MDM4, TSHR, UBXN10, POTEM, CFAP299, PPP6R1, PDZRN3, SYTL4, USP38, WDFY3, SLCO2A1, TCEAL7, CES5A, ZNF20, LEKR1, SFT2D2, STXBP6, ERI1, PIGN,
RSPH6A, ZNF491, CHST9, SACK1A, SERINC3, STAMBP, ANO3, APOBEC3G, SLC27A2, APOBEC3A, HTR2A, TMEM218, APOBEC3B, HPS3, IL7R, TSSK1B, SUV39H2, GPR137C, FNDC7, RPL22L1, EIF2B1, SLC37A2, EHF, PALS1, STEAP2,
CASTOR3P, EYA2, C3orf52, RUNX1, LIN54, ZNF75D, CAMKK1, C10orf88, NUP62, SLC4A8, DNAJC5, SMARCAD1, CCKAR, F12, TSHZ3, ZNF200, LSMEM2, MPIG6B, PAX3, NEDD4L, R3HDML, RAPGEF3, IL23R, FAN1, GXYLT1,
GLMP, SARDH, IFT70A, SF3A3, ABL2, TMEM192, PHOX2B, PCDHA12, ZNF37A, PCDHAC1, LACC1, PCDHAC2, RIPPLY1, ADCK2, EDIL3, RBMX, IL12B, ZBED8L, GNB3, PCDHA13, PCDHA10, ANKS4B, KIAA0753, PCDHA3, BMP6,
LPIN2, PCDHA11, APP, PCDHA5, PCDHA6, ULK2, KIF9, PCDHA7, PCDHA9, PCDHA8, ZIC3, PTPRE, POLR2G, PCDHA4, PCDHA2, PCDHA1, ZKSCAN8, FAM234B, SHROOM4, ELAPOR2, CCDC180, FGF1, SLC34A2, DZIP3, CAMK1G,
DOCK8, RASSF1, WDR11, SLITRK4, PLOD2, PLEKHM2, MYLIP, MACO1, CELF2, CYB5R5, EPB41L4B, TNFRSF13C, STS, PCK2, FOXN3, SMPD4, ENTPD1, BARHL2, KCNJ9, CEP131, GJA3, CFHR5, BEST3, ORMDL2, PIMREG,
NPNT, MSRB1, CCDC13, IFT22, SUCLG2, SLC7A6, PPM1F, ALKBH5, ADAMTSL4, DTNA, B3GNT2, MARCO, TBC1D9, THUMPD1, PACSIN2, SEMA5A, PRPF4, KLF9, SLITRK5, RORC, PHLDA3, AARSD1, AQP6, LTO1, STK16,
MAU2, ANKRD1, STMN1, LMNA, TMEM40, PLCB2, IRAK1, PCGF5, STX5, PLA2G2F, PDLIM4, ADGRG5, MGME1, MPO, GRAP2, TNFRSF8, RAB39B, CTU2, NDOR1, BCL7B, OVCA2, GMEB1, PWWP3B, DPH1, SP100,
ZNF792, ATCAY, TOX2, TSPAN6, POU4F2, PML, TRIM22, PPP1R1A, TRIM26, EZR, TMEM174, EXOG, PTGES2, GSDME, RPP25, TEX261, ABCD3, PSMA4, PHLPP1, TBL2, SYNE1, RHOT2, CLDN4, FCGR1A, HAND1,
SLC5A7, TLCD2, FCGR2B, CALB2, IGFALS, SLC6A12, ALAD, PIK3CD, AIF1L, SPAG11B, NEIL2, WDR45, SYT2, LEPR, SLC39A11, PNPO, TMEM82, TTC38, CFLAR, MATCAP1, GRPEL2, PPP1R17, NADK, DPP6, NHLH2,
ZNF488, RAB27B, HID1, KIAA1671, URM1, GPR156, LOC100130451, CMTM4, KCNN1, MELTF, LGALS12, LMX1B, CPXCR1, CYTH4, INHBE, MXD4, TMCC3, HHEX, SMG7, JMY, CD74, GALNT6, PF4V1, CLCN2, FBXO6,
MTCL2, PDCD2, SERPINA7, HCN4, FEZ1, DOK7, LPAR5, SARM1, EXOC7, PCYT2, CAMK2A, MFHAS1, DEXI, ABRA, MICU1, TRMT2A, GNE, CLRN1, EI24, SYK, SHC3, CYB561D1, KATNAL2, GPIHBP1, OSBPL5,
UBTF, MAB21L3, FYRD1, PXDC1, SRXN1, CT62, ARL11, TIMELESS, FBLIM1, PNKD, ARHGEF33, SEC61A1, CLBA1, CYREN, TYSND1, ESR1, PTPN11, HSPG2, PEA15, TCF24, MGLL, HEMK1, SERPINA1, EFNB1, HIP1R,
MRPS35, PSMA8, PRDM15, STOML1, TPD52L3, GABPA, PBXIP1, AMZ1, BPNT1, DDIT4L, PRELID2, UBAC2, DLG1, AQP9, TAFA1, TRAK1, CHST15, ZNF469, OSBPL8, ABCC1, RIMS4, UGGT2, UBE2QL1, MED14, PARD3,
C15orf62, RFTN2, TYW5, PPFIA4, KDM1A, IL18R1, MACROD2, C2CD2, TMEM229B, SYT5, UNK, EID2, AQP3, ECT2L, GET4, LAIR1, APOF, PPP2R1B, HS3ST4, MALT1, IRAG1, MAGEF1, CCM2L, TEK, DLG2,
BMP1, CA5B, PPP2R5D, BATF3, CCNJL, KIF1A, OLFML2A, CCDC148, ZMYM2, MBP, BTN3A2, SIRT3, TMEM9, GDA, FYCO1, SLC39A7, HAS3, RPS6KA2, VPS26B, MTHFD2L, COX20, YEATS2, POU3F2, KCNAB2, AFM

Set: hsa-miR-4297
Link: http://www.targetscan.org/cgi-bin/targetscan/vert_70/targetscan.cgi?mirg=hsa-miR-4297
